Organism: Homo sapiens
Source: DoRothEA, low-confidence levels D and E
Confidence scale: A (highest, curated) to E (lowest, predicted from motifs or co-expression)

Confidence E, negative mode of regulation (1):
TIMP1

Confidence E, positive mode of regulation (487):
ABCC3, ABCD3, ABCG2, ABI3, ABTB3, ACACA, ACCSL, ACOT7, ADAMTS14, ADAP2, ADGRF2P, ADIPOR1, ADISSP, AFP, AGAP9, AGPAT4, AIP, ALK, ALOX12, ANAPC10, ANAPC5, ANKRD36, ANO3, ANTXR1, AP4S1,
APOBEC1, APOBEC3B, APOH, AQP1, ARC, ARHGAP19, ARID1A, ARIH2, ARL6IP5, ARSD, ARSH, ATF3, ATF5, ATP2C2, ATP6V1D, ATP8B2, AVPR2, AXDND1, AZGP1, B3GALNT2, BACE2, BCL2L14, BCR, BLCAP, BLID,
BMAL1, BMERB1, BMPR1B, BRD2, BRINP2, BTAF1, BTG2, BZW2, C1GALT1C1L, CA13, CA3, CABLES1, CACNB4, CACNG7, CALD1, CAMTA1, CAPRIN2, CCDC191, CCDC88A, CCL5, CCL8, CCN1, CCN2, CCRL2, CD300LD,
CD34, CD36, CD7, CD83, CEACAM21, CELF1, CELSR2, CEP128, CFAP100, CHLSN, CHN1, CHRNA6, CHRNB4, CIAO3, CIT, CITED2, CNN1, CNTRL, COL6A1, COMMD6, COQ9, CP, CPNE2, CREG2, CRIP1,
CRLF2, CSF3, CSRNP1, CTHRC1, CTSV, CXCL8, CXorf65, DBX2, DCLK1, DDX3X, DDX3Y, DEFB135, DEPDC5, DHCR24, DHRS3, DIS3L, DLC1, DNAJB4, DNHD1, DOP1A, DSCAML1, DSCR4, DUSP14, DUSP6, DYM,
DYNLT4, EBNA1BP2, ECM2, EFCAB5, EFCAB6, EFHB, EGR1, EGR2, EGR3, EGR4, EIF1B, EIF3D, ELAVL2, ELF1, ELMOD3, ELOVL7, EMILIN2, EPCAM, EPS8, ERC1, ESAM, ESYT2, ETS2, EVC2, EVL,
FAM124B, FAM167A, FAM20A, FAM86B1, FANK1, FBXO27, FBXO39, FCGR3A, FCGR3B, FGB, FGL1, FILIP1L, FKBP2, FOS, FOSL2, FOXK1, FOXL1, FPR1, FRMD6, GAL3ST2, GALNT5, GBA2, GBE1, GBP2, GCNT1,
GCNT2, GHR, GHRL, GIMAP4, GLIPR1L2, GNGT2, GPATCH11, GPRC5A, GRIA1, GRID2, GRIN3A, GRSF1, GTF2IRD2B, GZMH, GZMK, H2AC4, H4C16, H4C3, HAS1, HBP1, HDAC9, HKDC1, HLA-DPB1, HMGA1, HPCAL4,
HRH1, HSPBAP1, IER2, IGHMBP2, IGSF21, IKBKG, IL31RA, IL6, ING4, INPP5B, INTS11, INTS3, IQCK, IQCN, ISG20, ITPKC, JUN, JUNB, JUND, KATNIP, KBTBD8, KCNIP4, KCNK10, KCNMA1, KDM8,
KIF18A, KLF10, KLF4, KLF6, KLHL41, KLK12, KRT5, KRTAP10-11, KRTAP12-4, KRTAP19-1, KRTAP19-4, KRTAP19-5, KRTAP2-3, KRTAP21-3, KRTAP27-1, KRTAP4-7, KRTAP4-9, KRTAP9-2, LEKR1, LGR5, LHX6, LIMS2, LLGL2, LMNA, LNX1,
LNX2, LONRF3, LYG2, LYPLA2, LYRM9, LYST, MAP3K19, MAP3K7CL, MAST2, MBNL2, MCCC2, MCL1, MCOLN3, MED23, MFN2, MGLL, MICAL2, MKRN2OS, MLF1, MLXIP, MMP12, MMP19, MMP7, MROH1, MSGN1,
MTHFD2L, MYADM, MYH13, MYO15A, NAA15, NAF1, NASP, NCR3, NDUFA13, NDUFB11, NEU1, NFKBIZ, NHLH2, NLGN4X, NOS2, NR1I3, NR4A1, NR4A2, NR4A3, NSMCE3, NUP43, OR2T29, OR2T5, OR51B6, OR51M1,
OR51T1, OR52B2, OR6C70, OR6S1, OSBPL8, PABPN1, PADI1, PAEP, PARD3, PARN, PCDHA9, PCIF1, PDCD5, PDLIM2, PDLIM3, PDZD9, PGR, PGS1, PHACTR4, PHF24, PIM1, PIWIL2, PKNOX2, PLA2G7, PLCZ1,
PLEKHG4, PLEKHG5, PLEKHM1, PLK3, PNCK, PNMT, POLL, POLR1D, PPP1R15A, PPP1R15B, PPP1R27, PRMT8, PRNP, PRR19, PRSS36, PSMA4, PSMA6, PTGS2, PTK2, PVRIG, QTRT2, RAB13, RAB30, RAB34, RAB4A,
RAET1L, RARB, RDH12, RERE, RGS2, RGS22, RGS8, RIMS1, RNF17, RNF19A, RPL24, RPN2, RPP21, RRM2, RUNX2, S100A7P3, SAAL1, SAC3D1, SACM1L, SAG, SAMD7, SAMM50, SCARB1, SERPINE1, SERPINE3,
SH3KBP1, SH3PXD2A, SHC4, SHCBP1L, SLC16A5, SLC22A10, SLC24A2, SLC2A5, SLC49A4, SLC4A4, SLC6A5, SLC9B2, SLF2, SLFN12, SLMAP, SMIM14, SMR3B, SMYD3, SNX29, SOCS3, SOD3, SOX10, SPATC1L, SPDYE2B, SPINK9,
SPOP, SPRED2, SPRR2D, SPTBN5, SRR, STIM1, STK40, SULT1A3, SUN1, SUPT3H, SYNE2, SYTL1, SYTL3, TAC1, TACC2, TACO1, TAGLN2, TBC1D26, TBPL2, TCEA3, TCEANC, TECR, TENM2, TENT4B, TENT5C,
TET2, TGFB1, TLR4, TM4SF19, TMC5, TMEM150B, TMEM156, TMEM247, TMPRSS3, TNF, TNFSF9, TNIK, TNIP3, TNXB, TP53BP1, TRAK2, TRAPPC5, TRGC1, TRIB1, TRIML2, TRMO, TRPC4AP, TSC22D1, TSPAN10, TSSK6,
TUSC3, TXNDC8, UBXN6, UCN2, UGT2B10, UPP1, USP17L1, USP17L2, USP17L3, USP17L4, USP17L7, USP17L8, UVSSA, VCAM1, VOPP1, VPS35L, WDR91, WEE1, XPO6, YAE1, YJEFN3, ZBTB21, ZC3H12D, ZCRB1, ZEB2,
ZKSCAN1, ZNF169, ZNF479, ZNF512, ZNF605, ZNF623, ZNF83, ZNF875, ZNF878, ZNG1E, ZSCAN5A, ZXDA

Transcription factor: FOSB (FosB proto-oncogene, AP-1 transcription factor subunit)
